# Increased jitter at single fiber EMG

Organism: Homo sapiens
Source: Human Phenotype Ontology gene annotations

The variation in the time interval between the two action potentials of the same motor unit is called jitter. This term therefore applies to increased variability in the interval between successive action potentials of the same motor unit, which is measured by electromyography (EMG).

Genes with this phenotype in their diseases (8):
- ALG14 (ALG14 UDP-N-acetylglucosaminyltransferase subunit): congenital myasthenic syndrome 15 (OMIM:616227, 4/4); Congenital myasthenic syndrome with glycosylation defect (ORPHA:353327, frequent)
- ALG2 (ALG2 alpha-1,3/1,6-mannosyltransferase): Congenital myasthenic syndrome with glycosylation defect (ORPHA:353327, frequent)
- COL13A1 (collagen type XIII alpha 1 chain): congenital myasthenic syndrome 19 (OMIM:616720, 2/2)
- DPAGT1 (dolichyl-phosphate N-acetylglucosaminephosphotransferase 1): congenital myasthenic syndrome 13 (OMIM:614750, 4/4); Congenital myasthenic syndrome with glycosylation defect (ORPHA:353327, frequent)
- GFPT1 (glutamine--fructose-6-phosphate transaminase 1): Congenital myasthenic syndrome with glycosylation defect (ORPHA:353327, frequent)
- GMPPB (GDP-mannose pyrophosphorylase B): Congenital myasthenic syndrome with glycosylation defect (ORPHA:353327, frequent)
- SLC25A1 (solute carrier family 25 member 1): myasthenic syndrome, congenital, 23, presynaptic (OMIM:618197, 2/2)
- SLC5A7 (solute carrier family 5 member 7): neuronopathy, distal hereditary motor, type 7A (OMIM:158580, 2/2)

Identifier: HP:0030205
Synonyms: Increased jitter at single fibre electromyography; Increased jitter at single fibre EMG
Parent terms: is a Single fiber EMG abnormality
